Organism: Xenopus tropicalis
Source: Gene Ontology annotations
Aspect: biological process
Evidence codes: IBA biological aspect of ancestor; ISS sequence or structural similarity

Genes annotated directly (1):
- slc16a12 (solute carrier family 16 member 12): acts upstream of or within, ISS | involved in, IBA

GO term: creatine transmembrane transport
The directed movement of creatine across a membrane.
Identifier: GO:0015881
Parent terms: is a monocarboxylic acid transport; is a modified amino acid transport; is a carboxylic acid transmembrane transport
